Organism: Homo sapiens
Source: GenCC gene-disease validity submissions

Genes (2):
- DMRT1 (doublesex and mab-3 related transcription factor 1): limited (autosomal dominant, Ambry Genetics)
- NR5A1 (nuclear receptor subfamily 5 group A member 1): moderate (autosomal recessive, PanelApp Australia) PMID:31513305

Disease: 46,XX disorder of sex development
Identifier: MONDO:0017576
